Organism: Macaca mulatta
Source: Gene Ontology annotations
Aspect: biological process
Evidence codes: IBA biological aspect of ancestor; IEA electronic annotation

Genes annotated directly (3):
- IL1RN (interleukin 1 receptor antagonist): involved in, IBA; IEA
- OTUD4 (OTU deubiquitinase 4): involved in, IBA; IEA
- TAX1BP1 (Tax1 binding protein 1): involved in, IEA

GO term: negative regulation of interleukin-1-mediated signaling pathway
Any process that stops, prevents or reduces the frequency, rate or extent of interleukin-1-mediated signaling pathway.
Identifier: GO:2000660
Synonyms: negative regulation of IL-1-mediated signaling pathway; negative regulation of interleukin-1-mediated signalling pathway
Parent terms: is a negative regulation of cytokine-mediated signaling pathway; is a regulation of interleukin-1-mediated signaling pathway
Regulates: negatively regulates interleukin-1-mediated signaling pathway
